Organism: Homo sapiens
Source: Harmonizome dataset TargetScan Predicted Conserved microRNA Targets
Set type: microRNA
Association: target gene-microRNA associations predicted using conserved miRNA seed sequences
Measurement: association by computational motif search

Genes (352):
MOSMO, HNRNPR, RCBTB2, GDF6, ZNF646, FOXN2, VPS13C, PHACTR1, EPC2, IFT57, RANBP17, NDUFA5, KPNA3, MOAP1, LPIN2, LRRC4, ERF, PRKAB1, SGO2, CNTNAP2, ATG2B, PUM2, USP8, UBE3C, ZNF25,
PDGFD, SINHCAF, CSRNP2, BBX, C7, PACSIN1, ASB4, VAMP7, MOK, ALOX15B, TUBGCP4, SRSF10, SLC30A7, DCP1A, KRT5, XRN2, EIF4G3, GRSF1, BET1, ERICH3, CERT1, SPHKAP, LRRTM2, MED21, PPP1R15B,
RNF145, FBN1, ATMIN, PRKD1, NEDD9, CORO1C, IL12RB2, NSD2, ELOVL7, VAMP4, GIMAP6, FBXO11, YAF2, APPBP2, SZRD1, GRM4, APOBEC4, SCAF4, MTMR6, KLHL15, BCL11A, YBX2, OTUD3, MBNL1, RYBP,
PPP1R13B, FXYD3, PLCXD3, NUP50, SNX9, ACE2, SASH1, STRA13, EPS15, YIPF5, RFC3, CCNG1, TOPORS, LCOR, TADA1, SCN11A, EPHA4, BCL11B, HRNR, HMGA2, RHPN2, KAT6B, N4BP1, DDX3X, LRRTM3,
BCL2L14, FOXF1, TWF1, ZFP36L1, DENND1B, SPART, SYNCRIP, BBOF1, DISC1, TBC1D15, MMD, H2AZ2, TMEM9B, LYRM2, IDI1, CHD9, NEUROD1, MPRIP, AFDN, FOXP1, ACSL1, FOXO3, TMEM196, CITED2, LRRC57,
TOB2, F5, VAT1L, ATP1B4, RBFOX3, PLEKHM3, POLR1F, SCN4A, STXBP5L, ALDOC, MYO5A, COL23A1, NFIA, PBX3, ANKRD12, KIF24, ITGA2, FRMD4A, IGFBP4, ARHGEF28, CAPS, MIP, EPHA5, GNAZ, SPMIP4,
ZDHHC3, CCL28, VEGFA, ACVR1C, DUSP16, GLYR1, PPP1R2, EMC4, PDGFB, SEL1L, OTX2, DESI1, TAF4B, SCRN1, SH2B3, RANBP10, STC2, SLC12A9, SLC16A6, BACH2, CNNM4, CDC73, FOSB, MIR1915HG, SHMT1,
F11R, B3GNT3, TRIM56, SREBF1, ANKH, TUSC3, IRS1, LCORL, WWP1, GATAD2B, MAN1A2, ADGRL1, IREB2, CLCN5, KPNA4, TGFA, ETV3, RAB5B, PDGFRA, TNRC6A, FLRT3, SETD6, DCAF12L2, TNFSF13B, ARID2,
FAM117B, ARPC5, ARHGEF7, CDH2, CHURC1, RER1, FZD7, BDNF, HOXC13, NEK7, MME, FYTTD1, SMAD4, PKIG, IRS2, RORA, RPP14, CC2D1B, ZBTB46, RAD23B, TXLNB, CIC, SPTY2D1, WTAP, DNAJC6,
KIAA1217, ALDH1A2, MEOX2, PARP16, SNX30, LAMP2, CPEB2, REXO1, NRP2, SOAT1, ORC4, BCL6B, ZMIZ1, SCML2, CACNA2D2, PARP8, SCML1, ATXN10, TRAM2, SNX18, DDX6, PAG1, UBE2R2, C6orf120, PRRG3,
PPP2R3A, TEDDM1, KPNA6, CNOT2, TMEM64, ZFHX4, DPY19L3, SLC23A2, KIF3B, CDC42EP4, CLLU1, SLC39A9, ZMAT3, BAZ2A, AEBP2, NDE1, TNRC6C, DCAF16, CBL, LRRFIP1, ANKRD52, CNTD1, MECP2, SLC26A9, TSHZ2,
HRH1, MIER3, DACH1, HIPK2, NR3C1, XIAP, AAK1, MMP16, MINK1, ERBB4, LHFPL2, ELAPOR2, PTAR1, NRAS, ZBTB8A, CREBL2, PEAK1, CCBE1, ENAH, ESRRG, RBMS3, PDCD6IP, CBX5, NOTCH2NLA, BTG1,
ULK2, PCYOX1, ATXN7L3B, KDM7A, FMNL3, CNOT6, DCX, SLC5A3, MBP, CD84, FOXN3, SNX1, LRRC8B, SDK1, MRTFB, MED12L, PAX2, MBNL3, HOOK3, PURB, EBF3, QKI, TLK1, EEF2K, FKBP5,
SYT1, LEPROT, SLC30A8, PIP4K2B, RIMKLA, HS6ST3, RAP2B, CMTM4, BEND4, FZD3, RAB22A, POU2F1, KIAA1549L, PPP1R9A, GID4, IL17RD, FAM20B, AKAP5, RFFL, CREB1, CNP, CSRNP3, PHACTR4, SH3TC2, BMF,
MBD2, ELFN2

Set: hsa-miR-2052
microRNA 2052. microRNAs (miRNAs) are short (20-24 nt) non-coding RNAs that are involved in post-transcriptional regulation of gene expression in multicellular organisms by affecting both the stability and translation of mRNAs. miRNAs are transcribed by RNA polymerase II as part of capped and polyadenylated primary transcripts (pri-miRNAs) that can be either protein-coding or non-coding. The primary transcript is cleaved by the Drosha ribonuclease III enzyme to produce an approximately 70-nt stem-loop precursor miRNA (pre-miRNA), which is further cleaved by the cytoplasmic Dicer ribonuclease to generate the mature miRNA and antisense miRNA star (miRNA*) products. The mature miRNA is incorporated into a RNA-induced silencing complex (RISC), which recognizes target mRNAs through imperfect base pairing with the miRNA and most commonly results in translational inhibition or destabilization of the target mRNA. The RefSeq represents the predicted microRNA stem-loop. [provided by RefSeq, Sep 2009] (NCBI Entrez Gene Database, 100302260)
Link: http://www.targetscan.org/cgi-bin/targetscan/vert_70/targetscan.cgi?mirg=hsa-miR-2052
